cilostazol pharmacodynamics pathway
Rattus norvegicus, Rat Genome Database Pathway Ontology annotations

The pathway of cilostazol-interaction and of the biochemical or physiological responses to drug. The drug is a selective inhibitor of phosphodiesterase type 3. The increase in cyclic AMP (cAMP) and subsequent increase in active protein kinase A (PKA) leads to inhibition of platelet aggregation. Genetic variations can cause differences in the response of the organism to the drug.

Identifier: PW:0002288
Parent terms: is a cilostazol drug pathway
Evidence codes: ISO sequence orthology

Genes annotated directly (1):
- Pde4d (phosphodiesterase 4D): ISO from SMPDB
